GO term: negative regulation of transcription by RNA polymerase I
Species: Gallus gallus
Database: Gene Ontology annotations
Description: Any process that stops, prevents, or reduces the frequency, rate or extent of transcription mediated by RNA polymerase I.
Identifier: GO:0016479
Synonyms: down regulation of transcription from RNA polymerase I promoter; down-regulation of transcription from RNA polymerase I promoter; downregulation of transcription from RNA polymerase I promoter; negative regulation of transcription from Pol I promoter; negative regulation of transcription from RNA polymerase I promoter
Parent terms: is a regulation of transcription by RNA polymerase I; is a negative regulation of DNA-templated transcription
Regulates: negatively regulates transcription by RNA polymerase I
Child terms with annotated genes: negative regulation of transcription of nucleolar large rRNA by RNA polymerase I (4)
Aspect: biological process
Evidence codes: IEA electronic annotation; IMP mutant phenotype

Genes annotated directly (4):
- ACTR6 (ARP6 actin-related protein 6 homolog): involved in, IMP PMID:26164235
- CREBBP (CREB binding protein): involved in, IEA
- MAF1 (MAF1 homolog, negative regulator of RNA polymerase III): involved in, IEA
- SMARCA5 (SWI/SNF related, matrix associated, actin dependent regulator of chromatin, subfamily a, member 5): involved in, IEA

Further genes annotated to more specific terms (3):
GLTSCR2, H2AFYMACROH2A1, MACROH2A2
